Organism: Homo sapiens
Source: Enrichr library ENCODE Histone Modifications 2015 (part 1 of 2)
Set type: genes marked by a histone modification in a cell type, from ChIP-seq
Resource: http://genome.ucsc.edu/ENCODE/downloads.html

Genes (3317):
A4GALT, AADACL3, ABCB4, ABCE1, ABCG1, ABCG2, ABCG4, ABCG5, ABHD1, ABHD12B, ABI3, ABRA, ACACB, ACADL, ACBD7, ACCSL, ACER1, ACOT11, ACOXL, ACP1, ACP7, ACR, ACSBG1, ACTA2, ACTBL2,
ACTL7B, ACTN2, ACVR1C, ACY3, ADA2, ADAM30, ADAM6, ADAMTS10, ADAMTS12, ADAMTS18, ADAMTS2, ADAMTS20, ADAMTS7, ADAMTS8, ADAP1, ADAP2, ADARB2, ADARB2-AS1, ADCK5, ADCY1, ADCY8, ADCYAP1R1, ADGRA1, ADGRA3, ADGRB1,
ADGRB2, ADGRD2, ADGRE3, ADGRE4P, ADGRG6, ADGRG7, ADIG, ADORA1, ADORA2A-AS1, ADRA1A, ADRB2, AFAP1L1, AFF3, AGPAT4, AGXT, AGXT2, AK5, AKAIN1, AKAP12, AKAP7, AKR1B1, AKR1C4, ALDH3A1, ALDH3A2, ALDH7A1,
ALG1L2, ALK, ALKAL1, ALLC, ALMS1P1, ALOX15, ALOX15B, ALOX15P1, ALPI, ALS2CL, ALX3, ALX4, AMBP, AMDHD1, AMER2, AMER3, AMMECR1, AMN, AMOT, AMOTL2, AMPD2, ANAPC10, ANAPC15, ANGPT1, ANGPTL4,
ANK1, ANK2, ANK3, ANKDD1A, ANKRD19P, ANKRD26P1, ANKRD29, ANKRD30BL, ANKRD33B, ANKRD34B, ANKRD34C, ANKRD35, ANKRD44, ANKRD52, ANKRD55, ANKRD62P1-PARP4P3, ANKRD7, ANKS1B, ANKUB1, ANXA13, ANXA3, AOC1, AOX2P, AP1M2, APBB1,
APBB1IP, APEX2, APLN, APLP1, APOB, APOD, APOH, APOM, AQP5, AQP6, ARFGEF3, ARHGAP24, ARHGAP25, ARHGAP26, ARHGAP36, ARHGAP40, ARHGEF10L, ARHGEF15, ARHGEF28, ARHGEF38, ARHGEF4, ARHGEF7, ARID3C, ARMCX1, ARMCX2,
ARMH4, ARPC4, ARPC4-TTLL3, ARPC5, ARPIN, ARPIN-AP3S2, ARSB, ARSF, ARSI, ART3, ARX, ASAP1, ASB1, ASB10, ASB18, ASB9, ASCL2, ASGR2, ASH2L, ASIC1, ASIC2, ASPHD1, ASXL2, ASZ1, ATF5,
ATG16L2, ATG2B, ATOH1, ATOH7, ATP11AUN, ATP11B, ATP12A, ATP13A4, ATP1A2, ATP1A4, ATP2B3, ATP4B, ATP6V0A4, ATP6V1B2, ATP6V1C2, ATP6V1E1, ATP6V1F, ATP8A1, ATP8A2, ATP8B1, ATXN7L1, ATXN7L2, AUP1, AURKC, AUTS2,
AVPR1B, AZGP1, AZGP1P1, B3GALT5, B3GAT2, B4GALNT2, B4GALNT3, B4GALT6, BAALC, BAALC-AS2, BACE1, BAG1, BANF2, BARX2, BATF, BCO1, BDKRB2, BEGAIN, BEND2, BEND4, BEST2, BGN, BHLHE41, BHMT2, BICDL1,
BICDL2, BIRC3, BLK, BLVRB, BMAL2, BMERB1, BMP3, BMP6, BMPER, BMPR1B, BNIP5, BOC, BOLA3, BOLA3-DT, BPESC1, BPI, BPIFB1, BPIFB3, BRD9, BRINP2, BRIX1, BRK1, BRWD1, BRWD1-AS1, BSND,
BSPH1, BSPRY, BST1, BSX, BTBD17, BTC, BTD, BTF3L4, BUD31, C10orf53, C10orf67, C11orf40, C12orf56, C12orf75, C14orf132, C14orf180, C15orf40, C16orf82, C16orf96, C1orf220, C1orf226, C1QB, C1QL1, C1QL2, C1QTNF1,
C1QTNF2, C1QTNF3, C1QTNF4, C1QTNF5, C1QTNF9B, C2CD4B, C2CD4D, C2orf66, C2orf72, C3orf70, C3orf80, C4orf36, C5AR1, C5orf52, C7orf25, C7orf33, C8orf34, C9orf50, C9orf57, CA3, CA4, CA5BP1, CA7, CABP1, CABP2,
CABYR, CACHD1, CACNA1A, CACNA1D, CACNA1E, CACNA1S, CACNB2, CACNB4, CACNG1, CACNG6, CADM3, CADPS2, CALB1, CALCB, CALCR, CALD1, CALHM4, CALHM6, CAMK1D, CAMK1G, CAMK2A, CAMP, CAMSAP3, CAP2, CAPN8,
CAPN9, CARD14, CARTPT, CASP14, CASP7, CASQ1, CASQ2, CASR, CAST, CAV3, CAVIN3, CBLL2, CBLN1, CBR3, CCBE1, CCDC110, CCDC122, CCDC160, CCDC170, CCDC175, CCDC177, CCDC181, CCDC184, CCDC185, CCDC197,
CCDC3, CCDC38, CCDC39, CCDC40, CCDC51, CCDC63, CCDC73, CCDC85A, CCDC89, CCK, CCL14-CCL15, CCL15, CCL16, CCL23, CCL3, CCN4, CCN5, CCN6, CCNA1, CCND1, CCNI, CCNO, CCR2, CCR3, CCR5,
CCR7, CCR8, CCR9, CCT8, CCT8L2, CD109, CD160, CD177, CD180, CD1D, CD1E, CD244, CD27, CD28, CD300LB, CD300LD-AS1, CD300LF, CD302, CD38, CD44, CD5, CD6, CD8A, CDC27, CDC42EP5,
CDCA7L, CDCA8, CDCP2, CDH13, CDH16, CDH17, CDH22, CDH26, CDH3, CDHR3, CDK18, CDK5R2, CDKN1A, CDO1, CDR2, CDS1, CDX4, CEACAM20, CECR3, CELA3B, CELF2, CELF4, CENPK, CENPN, CEP112,
CEP192, CEP57, CERKL, CES1, CES1P1, CETN1, CFAP100, CFAP144, CFAP144P1, CFAP300, CFAP65, CFAP73, CFAP74, CFAP97D1, CFTR, CGB5, CGB7, CGB8, CGREF1, CH25H, CHAD, CHCHD1, CHDH, CHGB, CHI3L1,
CHI3L2, CHMP5, CHN1, CHP2, CHRDL1, CHRNA1, CHRNA2, CHRNA3, CHRNA9, CHRNB2, CHRNB4, CHRND, CHST15, CHST4, CHST5, CHST6, CIB3, CIB4, CIBAR1, CIBAR1-DT, CIBAR2, CIDEA, CIMAP1D, CIMAP2, CIMIP1,
CIMIP2C, CIROZ, CIZ1, CLC, CLCN1, CLCNKA, CLDN14, CLDN18, CLDN25, CLEC10A, CLEC1A, CLEC2B, CLEC4C, CLEC4G, CLEC4GP1, CLIC6, CLIP4, CLK3, CLMB, CLPS, CLPSL1, CLPSL2, CLRN1, CLRN1-AS1, CLRN2,
CLTRN, CLVS1, CLXN, CMC2, CMKLR2, CMTM2, CMTM5, CMTM7, CNDP1, CNFN, CNIH3, CNMD, CNNM1, CNNM4, CNR1, CNTN2, CNTNAP2, COBL, COL12A1, COL13A1, COL14A1, COL15A1, COL19A1, COL1A1, COL1A2,
COL22A1, COL4A3, COL4A4, COL5A1, COL5A3, COL6A3, COL8A1, COLCA1, COLEC12, COLQ, COMP, COQ4, CORO2B, COXFA4L2, CPAMD8, CPE, CPLANE1, CPLX2, CPLX3, CPN1, CPNE5, CPNE6, CPPED1, CPVL, CPZ,
CRACD, CRB1, CRCT1, CREG2, CRHR2, CRIPTO3, CRISP1, CRMA, CRTAC1, CRX, CRYAA, CRYBA2, CRYBB2, CRYBB3, CRYGA, CSGALNACT1, CSHL1, CSNK1A1L, CSPG5, CSRP3, CST11, CST13P, CST6, CST9L, CT62,
CTAGE1, CTRB2, CTSE, CTSLP8, CTXN3, CUEDC1, CWH43, CX3CR1, CXADR, CXCL14, CXCL16, CXCR1, CXCR2P1, CYB5R5, CYC1, CYFIP1, CYMP, CYP11B1, CYP19A1, CYP24A1, CYP26B1, CYP27A1, CYP27C1, CYP2A13, CYP2A6,
CYP2B6, CYP2E1, CYP2F1, CYP2J2, CYP2S1, CYP2U1, CYP3A4, CYP4B1, CYP4F11, CYP4F22, CYP4X1, CYS1, CYTL1, DAAM2, DAB1, DAB2IP, DACT1, DAO, DAPK2, DAPL1, DAPP1, DBH, DBNDD2, DBX2, DCBLD1,
DCLK2, DCST1, DCST2, DCSTAMP, DDIT4L, DDX41, DDX55, DEFA5, DEFB1, DEFB119, DEFB123, DEFB126, DEFB135, DEFB136, DENND11, DENND5B, DGCR5, DGKG, DGKK, DGLUCY, DIPK2B, DIRAS2, DIRAS3, DISC1, DISP1,
DKFZP434J0226, DKFZp451B082, DKFZP566F0947, DKK3, DLG3, DLGAP2, DLGAP3, DLGAP4, DLK2, DLL1, DLL4, DLX3, DLX4, DLX5, DMGDH, DMRT1, DMRT2, DMRT3, DMRTA2, DNAH11, DNAH2, DNAH6, DNAH8, DNAI2, DNAI3,
DNAJB8, DNAJC15, DNAJC17, DNAJC22, DNM1P35, DNM3OS, DNMT3A, DOC2A, DOCK3, DOK7, DOLK, DOP1B, DPH5, DPRX, DPT, DRC11, DRC2, DRC5, DRD1, DRD2, DRD5, DRP2, DSCAML1, DSCR10, DSG3,
DTNB, DTX4, DUOX2, DUOXA2, DUSP15, DUSP26, DYDC1, DYDC2, DYNC1I1, DYNC2LI1, DYNLRB2, DYNLT2B, DYRK4, EBI3, ECD, ECE1, ECRG4, ECT2L, EDEM1, EDN1, EDN2, EDNRA, EEF1DP3, EFCC1, EFEMP1,
EFR3B, EFS, EGFEM1P, EGFL6, EGR2, EGR4, EHBP1, EHD3, EIF2B3, ELFN2, ELK1, ELMO1, ELOA2, ELOA3BP, ELOVL6, ELOVL7, EMBP1, EMC3, EMILIN2, EML5, EML6, EMP1, EMX1, EMX2, EMX2OS,
ENAH, ENC1, ENPEP, ENPP1, ENPP4, ENPP5, ENPP6, ENTREP1, EPB41L4A-DT, EPN3, EPPIN, EPPIN-WFDC6, EPSTI1, ERAL1, ERF, ERICH4, ERICH5, ERICH6B, ERN2, ERVMER34-1, ERVV-1, ESM1, ESRP1, ESX1, ESYT3,
ETFBKMT, ETNK2, ETV3L, ETV7, EVA1C, EVX2, EWSAT1, EXO5, EXOSC7, EXT1, F10, F11, F13A1, F2RL1, F3, F5, FA2H, FABP1, FABP7, FAIM2, FAM106C, FAM107A, FAM107B, FAM110B, FAM111B,
FAM120A2P, FAM124A, FAM131B, FAM149A, FAM149B1, FAM151A, FAM151B, FAM163A, FAM163B, FAM167A, FAM169A, FAM170B, FAM171B, FAM174B, FAM178B, FAM180A, FAM181A-AS1, FAM181B, FAM184B, FAM187B, FAM215A, FAM218A, FAM228A, FAM238C, FAM241B,
FAM43A, FAM43B, FAM81A, FAM99B, FANCD2, FASTKD3, FAT2, FAT4, FBLN2, FBLN5, FBN3, FBP1, FBP2, FBXL19-AS1, FBXL21P, FBXO15, FBXO16, FBXO39, FBXO40, FCAR, FCER2, FCGBP, FCMR, FCRL6, FER1L6,
FERMT2, FETUB, FEZF1, FEZF2, FFAR2, FFAR3, FFAR4, FGD3, FGF20, FGF23, FGF4, FGF5, FGF6, FGFBP1, FGFBP2, FGFR1, FGL2, FGR, FHAD1, FHIP1A, FHL1, FHOD3, FIGNL2, FILIP1, FJX1,
FKBP6, FLI1, FLJ12825, FLJ36000, FLJ36777, FLJ43390, FLT3, FLVCR2, FMN1, FNDC5, FOS, FOXB2, FOXD1, FOXD3, FOXJ1, FOXL1, FOXN3, FOXN4, FOXP3, FRAS1, FREM2, FREM3, FRG1, FRG1BP, FRMD4A,
FRMD4B, FRMD5, FRMD7, FRMD8P1, FRMPD2, FRY, FRZB, FSCN2, FST, FTL, FTLP10, FTSJ1, FUNDC2P2, FUT3, FUT5, FXYD2, FXYD3, FXYD6, FXYD6-FXYD2, FYB2, FYN, FZD3, FZD6, G6PC1, GAB4,
GABRR1, GAD2, GAGE10, GALNT14, GALNT15, GALNT16, GALNT3, GALNT5, GALNT8, GALNT9, GAPDHS, GARIN1A, GARIN1B, GAS2L2, GAS6, GAS6-DT, GAST, GATA4, GATA5, GATC, GBP4, GBP6, GBX1, GCK, GCKR,
GCM1, GCOM1, GDF10, GDF6, GEM, GFAP, GFI1B, GFPT2, GFRA1, GFRA2, GFRA3, GGTA1P, GGTLC2, GHRH, GHRHR, GHSR, GIMAP2, GIMAP5, GIMAP6, GIMAP7, GIP, GJB1, GJB2, GJB3, GJB4,
GJB5, GJC1, GJD2, GJD4, GKN2, GLDC, GLDN, GLI3, GLIPR1, GLP1R, GLRX5, GLS2, GLT8D2, GLTP, GLYAT, GLYCAM1, GNA14, GNAL, GNAO1-AS1, GNAS, GNB5, GNG11, GNG12, GNG2, GNG4,
GNGT2, GOLGA2, GPA33, GPC3, GPC5, GPC6, GPHB5, GPI, GPR101, GPR12, GPR139, GPR142, GPR143, GPR15LG, GPR161, GPR179, GPR20, GPR37, GPR37L1, GPR39, GPR4, GPR45, GPR50, GPR55, GPR61,
GPR82, GPR83, GPR88, GPRASP3, GPRC5A, GPRC5C, GPRIN2, GPRIN3, GPX5, GPX8, GRAMD1C, GREB1L, GRHL2, GRHL3, GRIA3, GRID1, GRIK4, GRIN1, GRIP1, GRIP2, GRM4, GRM7, GRM8, GSC, GSDMA,
GSDME, GSG1, GSPT2, GTSF1L, GUCY1B2, GUCY2D, GYG2, GZMB, H2AC1, H2AC2P, H2AC8, H2AJ, H2BC1, H2BC8, H2BW2, HACL1, HAL, HAO2, HAP1, HAPLN1, HAPLN4, HAUS5, HAUS8, HAVCR1, HAVCR2,
HCAR1, HCAR2, HCAR3, HCG26, HCG4, HCK, HCN4, HDAC9, HDGFL3, HECW2, HELQ, HELT, HEMK2, HEPACAM, HERC1, HERC6, HES3, HES5, HES7, HEYL, HHAT, HID1, HIF3A, HIGD1A, HIGD2A,
HILPDA, HIVEP3, HLA-DRB5, HLA-H, HMCN1, HMGA1P7, HMGA2, HMGB2, HMGCS2, HMGN2P46, HMHB1, HNF1B, HNF4A, HNRNPA3P1, HNRNPCL1, HNRNPUL1, HOATZ, HOMER2, HOMER3, HOPX, HOTTIP, HOXA11, HOXA11-AS, HOXA13, HOXA2,
HOXA9, HOXC12, HOXD1, HOXD4, HP, HPCA, HPCAL4, HPN, HPSE2, HRG, HRH1, HRH2, HRH3, HRK, HS1BP3, HS3ST6, HS6ST3, HSD11B1, HSD52, HSPA5, HSPB8, HTR2C, HTR3A, HTR3B, HTR3C,
HTR5A, HTR6, HTR7, HTRA2, HUNK, HYDIN, ICOSLG, ID2B, IFNL1, IFNLR1, IFT43, IGDCC3, IGFBP1, IGFBP7, IGFBPL1, IGFL1, IGFL4, IGFN1, IGLL5, IGSF1, IGSF23, IGSF9B, IK, IKBKG, IKZF3,
IL10, IL11, IL12B, IL12RB1, IL13RA2, IL17A, IL17C, IL17D, IL17RB, IL1B, IL1R2, IL1RAPL2, IL21R, IL22, IL24, IL25, IL2RA, IL31, IL36B, IL36G, IL37, IL4I1, IL5RA, IL6R, ILDR1,
IMP3, IMPDH2, INAVA, INSL5, INSM2, INSYN1, INTS6L, IP6K1, IP6K3, IPCEF1, IPO5, IPPK, IQCF4P, IQCF5, IRAG2, IRAK3, IRF5, IRF8, IRGC, ISL1, ISLR, ISLR2, ISM2, ITGA1, ITGA11,
ITGA2, ITGA6, ITGAD, ITGB4, ITGB8, ITIH1, ITLN1, ITLN2, IVNS1ABP, IYD, IZUMO1R, IZUMO2, JAM3, JAML, JAZF1, JCAD, JHY, JMJD7, JMJD7-PLA2G4B, JPH2, JUNB, KALRN, KANK4, KATNAL2, KAZN,
KBTBD11, KBTBD4, KCNA2, KCNA5, KCNAB1, KCNB2, KCNC4, KCND3, KCNE2, KCNF1, KCNH3, KCNIP1, KCNJ10, KCNJ12, KCNJ18, KCNJ2, KCNJ2-AS1, KCNJ6, KCNK16, KCNK3, KCNMB4, KCNN4, KCNQ2, KCNQ3, KCNS1,
KCTD17, KDF1, KDM1B, KDR, KHDC3L, KIAA0040, KIAA0087, KIAA1210, KIAA1755, KIAA1958, KIF19, KIF25, KIF4B, KIF7, KIF9, KIR3DX1, KIRREL2, KIRREL3, KIRREL3-AS3, KIT, KLC3, KLF17, KLF7, KLHDC7A, KLHDC8A,
KLHL18, KLHL2, KLHL22, KLHL25, KLHL3, KLHL40, KLHL6, KLK12, KLK14, KLK15, KLK2, KLK3, KLK4, KLK5, KLK6, KLK9, KLRG2, KMT2E, KMT2E-AS1, KPNA7, KRABD1, KRI1, KRT1, KRT16, KRT17,
KRT19P2, KRT20, KRT222, KRT23, KRT25, KRT26, KRT27, KRT28, KRT31, KRT32, KRT34, KRT36, KRT37, KRT4, KRT5, KRT6A, KRT6B, KRT7, KRT71, KRT72, KRT73, KRT75, KRT78, KRT81, KRT82,
KRT83, KRT85, KRT86, KRT8P41, KRT9, KRTAP10-1, KRTAP10-11, KRTAP10-12, KRTAP10-7, KRTAP12-3, KRTAP12-4, KRTAP16-1, KRTAP17-1, KRTAP3-1, KRTAP3-2, KRTAP4-1, KRTAP4-2, KRTAP4-8, KRTAP5-5, KRTAP5-8, KRTAP9-9, KSR2, KY, L1TD1, L3MBTL1,
LACC1, LAIR1, LAIR2, LAMA3, LAMA4, LAMC2, LAMC3, LBX1-AS1, LDB2, LDB3, LDHAL6A, LDHAL6B, LDLRAD1, LDLRAD4, LEP, LEUTX, LFNG, LGALS12, LGALS13, LGALS14, LGALS17A, LGI1, LGI2, LGI3, LGR6,
LHFPL3, LHFPL4, LHFPL6, LHFPL7, LHX1, LHX2, LHX6, LIFR, LILRA1, LILRA4, LILRB2, LILRB4, LILRB5, LIMCH1, LIN54, LINC00028, LINC00029, LINC00111, LINC00112, LINC00114, LINC00189, LINC00200, LINC00222, LINC00242, LINC00244,
LINC00313, LINC00319, LINC00327, LINC00426, LINC00460, LINC00479, LINC00485, LINC00511, LINC00526, LINC00548, LINC00575, LINC00588, LINC00612, LINC00905, LINC00955, LINC01548, LINC01618, LINC02694, LINC02716, LINC02860, LINC02877, LINC02902, LINC02909, LINC03042, LINC03103,
LINGO3, LIPG, LITAF, LITATS1, LKAAEAR1, LMAN1L, LMOD2, LMTK2, LMTK3, LMX1A, LOC100128176, LOC100128239, LOC100128264, LOC100128496, LOC100128531, LOC100128675, LOC100128811, LOC100128946, LOC100128977, LOC100129027, LOC100129534, LOC100129935, LOC100130148, LOC100130238, LOC100130298,
LOC100130386, LOC100130417, LOC100130581, LOC100130954, LOC100131047, LOC100131551, LOC100131635, LOC100132831, LOC100132891, LOC100132987, LOC100133286, LOC100133311, LOC100134259, LOC100144597, LOC100144604, LOC100169752, LOC100192426, LOC100271832, LOC100286922, LOC100287216, LOC100287792, LOC100287814, LOC100287846, LOC100288198, LOC100288346,
LOC100288748, LOC100288814, LOC100288974, LOC100289178, LOC100289255, LOC100302401, LOC100499405, LOC100500773, LOC100505483, LOC100505540, LOC100505622, LOC100505746, LOC100505782, LOC100505835, LOC100505839, LOC100506229, LOC100506343, LOC100506388, LOC100506394, LOC100506428, LOC100506451, LOC100506585, LOC100506801, LOC100506895, LOC100507043,
LOC100507050, LOC100507055, LOC100507064, LOC100507127, LOC100507156, LOC100507218, LOC100507244, LOC100507250, LOC100507346, LOC100507391, LOC100507392, LOC100507410, LOC100507421, LOC100507600, LOC100526771, LOC100652770, LOC100652791, LOC100653515, LOC127841, LOC143666, LOC144817, LOC145837, LOC146336, LOC146513, LOC147093,
LOC148824, LOC149086, LOC150185, LOC150935, LOC151171, LOC151658, LOC154449, LOC154860, LOC155060, LOC200726, LOC201477, LOC219347, LOC221122, LOC253039, LOC253573, LOC254559, LOC255130, LOC255167, LOC255654, LOC283038, LOC283143, LOC283299, LOC283392, LOC283731, LOC283856,
LOC283888, LOC284080, LOC284276, LOC284379, LOC284576, LOC284798, LOC284801, LOC284933, LOC285370, LOC285456, LOC285740, LOC286059, LOC286083, LOC286114, LOC286135, LOC286189, LOC286359, LOC286442, LOC338588, LOC338963, LOC339290, LOC339442, LOC339529, LOC339822, LOC339926,
LOC340074, LOC340515, LOC341056, LOC348761, LOC375196, LOC375295, LOC388387, LOC388942, LOC389043, LOC389676, LOC392196, LOC392232, LOC392364, LOC400238, LOC400456, LOC400548, LOC400685, LOC400794, LOC400958, LOC401010, LOC401022, LOC401074, LOC402160, LOC407835, LOC415056,
LOC441455, LOC441666, LOC442421, LOC494127, LOC554223, LOC574538, LOC641365, LOC641467, LOC641515, LOC643037, LOC643723, LOC643923, LOC644100, LOC644242, LOC644936, LOC644961, LOC645166, LOC646214, LOC646268, LOC646627, LOC646903, LOC648809, LOC649330, LOC653486, LOC728012

Gene list: H3K27me3 K562 hg19
